Transcription factor: VND7 (AT1G71930)
Organism: Arabidopsis thaliana
Source: AGRIS AtRegNet

Confirmed direct targets, PMID 25533953 (2):
REV, PHB

Confirmed direct targets, activated (4):
MC9 MYB46 XCP1 XCP2

Confirmed direct targets, activated, PMID 18952777 (3):
AtMYB103, KNAT7, NAC010

Confirmed direct targets, activated, PMID 19808805 (1):
- MYB83 (myb domain protein 83)

Confirmed direct targets, activated, PMID 20935069 (16):
- XND1 (xylem NAC domain 1)
- CSLB01 (cellulose synthase-like B1)
- MC8 (metacaspase 8)
- CSLB02 (cellulose synthase-like B)
- IRX14-L (Nucleotide-diphospho-sugar transferases superfamily protein)
- UXS3 (UDP-glucuronic acid decarboxylase 3)
- GUT2 (Exostosin family protein)
- MYB55 (myb domain protein 55)
- XTH10 (xyloglucan endotransglucosylase/hydrolase 10)
- GUS3 (glucuronidase 3)
- BFN1 (bifunctional nuclease i)
- CTL2 (chitinase-like protein)
- scpl20 (serine carboxypeptidase-like 20)
- PARVUS (Nucleotide-diphospho-sugar transferases superfamily protein)
- RNS3 (ribonuclease 3)
- UXS6 (UDP-XYL synthase 6)

Confirmed direct targets, activated, PMID 21284754 (12):
- AT2G27440 (miscRNA)
- AT4G08160 (glycosyl hydrolase family 10 protein / carbohydrate-binding domain-containing protein)
- CESA4 (cellulose synthase A4)
- FLA11 (FASCICLIN-like arabinogalactan-protein 11)
- IRX1 (cellulose synthase family protein)
- IRX12 (Laccase/Diphenol oxidase family protein)
- NST1 (NAC (No Apical Meristem) domain transcriptional regulator superfamily protein)
- PGSIP3 (plant glycogenin-like starch initiation protein 3)
- RAC2 (RAC-like 2)
- RIP4 (ROP interactive partner 2)
- SBTI1.1 (subtilase family protein)
- scpl48 (serine carboxypeptidase-like 48)

Confirmed direct targets, activated, PMID 25265867 (1):
VND7

Confirmed direct targets, repressed, PMID 25533953 (1):
- NAC083 (NAC domain containing protein 83)
